condensed nuclear chromosome
Aspergillus nidulans FGSC A4, Gene Ontology annotations

A highly compacted molecule of DNA and associated proteins resulting in a cytologically distinct nuclear chromosome.

Identifier: GO:0000794
Parent terms: is a nuclear chromosome; is a condensed chromosome
Child terms with annotated genes: checkpoint clamp complex (2); synaptonemal structure (1)
Aspect: cellular component
Evidence codes: IBA biological aspect of ancestor; IDA direct assay; IEA electronic annotation

Genes annotated directly (5):
- ANIA_03446 (putative TBP interacting domain protein): is active in, IBA
- ANIA_03619 (MRX complex DNA-binding subunit): is active in, IBA
- ANIA_01237 (recombinase RAD51): is active in, IBA | located in, IEA
- ANIA_09092 (uncharacterized protein): is active in, IBA
- hhoA: located in, IDA PMID:10632892

Further genes annotated to more specific terms (3):
ANIA_03620, ANIA_05516, ANIA_06616
